Disease: xeroderma pigmentosum group B
Species: Drosophila melanogaster
Database: Alliance of Genome Resources disease annotations
Description: A xeroderma pigmentosum characterized by that has material basis in mutation in the ERCC3 gene on chromosome 2q14.
Identifier: DOID:0110850
Synonyms: xeroderma pigmentosum, complementation group B; XPB; XPBC
Parent terms: is a xeroderma pigmentosum
Evidence codes: IEA electronic annotation

Associated genes (1):
- hay (haywire): implicated via orthology, IEA based on ERCC3 (Hsa), Ercc3 (Mmu)
